Organism: Candida parapsilosis CDC317
Source: Gene Ontology annotations
Aspect: cellular component
Evidence codes: IEA electronic annotation

Genes annotated directly: part of, IEA (4):
- CDC53 (cullin)
- UBC4 (E2 ubiquitin-conjugating protein)
- HRT1
- SKP1

GO term: nuclear SCF ubiquitin ligase complex
A ubiquitin ligase complex, located in the nucleus, in which a cullin from the Cul1 subfamily and a RING domain protein form the catalytic core; substrate specificity is conferred by a Skp1 adaptor and an F-box protein. SCF complexes are involved in targeting proteins for degradation by the proteasome. The best characterized complexes are those from yeast and mammals (with core subunits named Cdc53/Cul1, Rbx1/Hrt1/Roc1).
Identifier: GO:0043224
Synonyms: nuclear cullin complex; nuclear SCF complex; nuclear Skp1/Cul1/F-box protein complex
Parent terms: is a nuclear ubiquitin ligase complex; is a SCF ubiquitin ligase complex
